Pathway: somatostatin signaling pathway
Species: Homo sapiens
Database: Rat Genome Database Pathway Ontology annotations
Description: Somatostatin signaling through its receptors regulates processes such as proliferation, secretion and motility via inhibition of growth hormone and factor. The potential anti-tumor activity of somatostatin has led to the development and clinical use of its analogs.
Identifier: PW:0000579
Parent terms: is a peptide and protein hormone signaling pathway
Evidence codes: IDA direct assay; ISO sequence orthology

Genes annotated directly (7):
- JAK2 (Janus kinase 2): ISO PMID:17021051
- GRK2 (G protein-coupled receptor kinase 2): ISO PMID:23073237
- SST (somatostatin): IDA PMID:17021051
- PTPRJ (protein tyrosine phosphatase receptor type J): ISO PMID:17021051
- PTPN11 (protein tyrosine phosphatase non-receptor type 11): ISO PMID:17021051
- SSTR1 (somatostatin receptor 1): ISO PMID:17021051
- SRC (SRC proto-oncogene, non-receptor tyrosine kinase): ISO PMID:17021051
